# autosomal recessive spinocerebellar ataxia 18

Organism: Mus musculus
Source: Rat Genome Database disease ontology annotations
Evidence codes: IAGP association of genotype and phenotype; ISO sequence orthology

An autosomal recessive cerebellar ataxia that is characterized by delayed psychomotor development, severely impaired gait due to cerebellar ataxia, ocular movement abnormalities, and intellectual disability and that has material basis in homozygous mutation in the GRID2 gene on chromosome 4q22.

Genes annotated directly (1):
- Grid2 (glutamate receptor, ionotropic, delta 2): IAGP from MouseDO; ISO from OMIM; ISO from ClinVar PMID:23611888

Identifier: DOID:0080042
Synonyms: SCAR18
Parent terms: is a autosomal recessive cerebellar ataxia
